Cell type: Homeostatic Chodrocyte, knee
Species: Homo sapiens
Database: Human Reference Atlas ASCT+B tables
Located in: Articular Cartilage of femur
Organ: knee
References: https://doi.org/10.1136/ard-2022-223227

Gene markers (3):
- CCL2 (C-C motif chemokine ligand 2)
- MMP3 (matrix metallopeptidase 3)
- RCAN1 (regulator of calcineurin 1)
